Mouse Motor Cortex-cluster-Sst+ C1ql3+ GABAergic Neuron 1
Mus musculus, Enrichr library Azimuth 2023

Set type: marker genes of a cell type
Resource: https://azimuth.hubmapconsortium.org/

Genes (9):
C1ql3 Cadps2 Cnr1 Crh Megf10 Pard3b Pard3bos1 Ptprk Sst
